# PTK6 (protein tyrosine kinase 6)

Organism: Homo sapiens
Source: KEA3, Cheng.PPI library
Content: binding partners compiled by Cheng and colleagues

Interacting proteins (6):
ERBB2, STAP2, KHDRBS1, EGFR, SCN9A, ERBB3
